GO term: methylenetetrahydrofolate dehydrogenase (NADP+) activity
Species: Macaca mulatta
Database: Gene Ontology annotations
Description: Catalysis of the reaction: (6R)-5,10-methylene-5,6,7,8-tetrahydrofolate + NADP+ = (6R)-5,10-methenyltetrahydrofolate + NADPH.
Identifier: GO:0004488
Parent terms: is a oxidoreductase activity, acting on the CH-NH group of donors, NAD or NADP as acceptor
Aspect: molecular function
Evidence codes: IBA biological aspect of ancestor; IEA electronic annotation

Genes annotated directly (4):
- MTHFD1 (methylenetetrahydrofolate dehydrogenase, cyclohydrolase and formyltetrahydrofolate synthetase 1): enables, IEA; IBA
- MTHFD2 (methylenetetrahydrofolate dehydrogenase (NADP+ dependent) 2, methenyltetrahydrofolate cyclohydrolase): enables, IEA
- MTHFD2L (methylenetetrahydrofolate dehydrogenase (NADP+ dependent) 2 like): enables, IBA; IEA
- MTHFD1L (methylenetetrahydrofolate dehydrogenase (NADP+ dependent) 1 like): enables, IEA
